Relations of Homo sapiens MPDU1 in curated interaction databases, through Pathway Commons

MPDU1 interacts with APLNR (BioGRID) [PMID 33961781]; ASPH (BioGRID) [PMID 33961781]; ATP1A3 (BioGRID) [PMID 33961781]; ATP2A3 (BioGRID) [PMID 33961781]; CIT (BioGRID) [PMID 31586073]; CLEC2D (BioGRID) [PMID 33961781]; CLEC4D (BioGRID) [PMID 34709727]; CLN6 (IntAct) [PMID 30177828]; CLPP (BioGRID) [PMID 32628020]; COPS5 (BioGRID) [PMID 31950832]; EDNRA (BioGRID) [PMID 33961781]; FFAR1 (BioGRID) [PMID 33961781]; GPR84 (BioGRID) [PMID 33961781]; HERC2 (IntAct/BioGRID) [PMID 17353931]; HSCB (IntAct/BioGRID) [PMID 28380382]; HTR1B (BioGRID) [PMID 33961781]; KCNK1 (BioGRID) [PMID 33961781]; LGALS9 (BioGRID) [PMID 31995728]; LSM1 (BioGRID) [PMID 15231747]; MANBAL (IntAct/BioGRID) [PMID 32296183]; MFSD4A (BioGRID) [PMID 33961781]; MORF4L2 (IntAct/BioGRID) [PMID 17353931]; MOV10 (BioGRID) [PMID 22658674]; NAAA (BioGRID) [PMID 33961781]; NPC1 (BioGRID) [PMID 33144569].
MPDU1 interacts with NR2C2 (BioGRID) [PMID 30463901]; NR3C1 (BioGRID) [PMID 31182584]; NXF1 (BioGRID) [PMID 22658674]; PDPN (BioGRID) [PMID 33961781]; PLD3 (BioGRID) [PMID 35007762]; PMVK (IntAct/BioGRID) [PMID 17353931]; QRICH2 (IntAct/BioGRID) [PMID 17353931]; RAF1 (BioGRID) [PMID 36244648]; RELL2 (BioGRID) [PMID 33961781]; RNF4 (BioGRID) [PMID 29180619]; RPS3A (IntAct/BioGRID) [PMID 17353931]; S1PR4 (BioGRID) [PMID 33961781]; SHBG (BIND/BioGRID/HPRD) [PMID 15862967]; SLC1A5 (IntAct/BioGRID) [PMID 17353931]; SLC2A1 (BioGRID) [PMID 33961781]; SYNGR1 (BioGRID) [PMID 33961781]; SYVN1 (BioGRID) [PMID 31056421]; TAF1 (BIND) [PMID 12808131]; TBC1D32 (BioGRID) [PMID 32060556]; TMEM184A (BioGRID) [PMID 33961781]; TMPRSS11B (BioGRID) [PMID 34709727]; TMPRSS2 (BioGRID) [PMID 34709727]; TMPRSS4 (BioGRID) [PMID 34709727]; TNFSF8 (BioGRID) [PMID 33961781]; TP53 (BioGRID) [PMID 32807901].
MPDU1 interacts with TRIM67 (BioGRID) [PMID 36215168]; TSPAN8 (BioGRID) [PMID 33961781]; VIPR2 (BioGRID) [PMID 33961781].